Organism: Homo sapiens
Source: Enrichr library Rare Diseases AutoRIF Gene Lists
Set type: genes associated with a disease
Resource: https://amp.pharm.mssm.edu/geneshot/

Genes (19):
PRKN PMP22 ATOX1 DBH DRD2 RGN NNT ATP7A HCRT C5 CYB561 STS TLE5 STRADA CD4 WT1 DRD4 DSP PAX6

Set: Dopamine beta hydroxylase deficiency
